clathrin heavy chain binding
Dictyostelium discoideum, Gene Ontology annotations

Binding to a clathrin heavy chain.

Identifier: GO:0032050
Parent terms: is a clathrin binding
Aspect: molecular function
Evidence codes: IBA biological aspect of ancestor

Genes annotated directly (2):
- clc (clathrin light chain): enables, IBA
- clmA (ANTH domain-containing protein): enables, IBA
